Signature: Breast_Dong07_18genes_glycyrrhizin
Species: Homo sapiens
Database: GeneSigDB
Description: Table 1. Genes showing significant different responses for the treatment with glycyrrhizin from those with E2 and the extract of G. glabra The genes (UniGene names  Accession Numbers and the group names shown in Fig. 6)  whose response to the treatment with glycyrrhizin (Gly) was significantly different (p < 0.05) from that of both of the treatments with estrogen and the extract (Ex)  are li
Tissue: Breast
Study organism: Human
Platform: Custom cDNA Array
Source paper: PMID 17664038, Table11

Genes (18):
AREG, ARHGDIA, ARNT2, CAPNS1, CDH18, CRYBG1, CTNND2, ENO1, GTF2I, IGFBP4, IGFBP5, PDZK1, PMAIP1, PMP22, SELENBP1, SLC12A2, SLC7A5, TFF1
